Organism: Mus musculus
Source: Enrichr library MGI Mammalian Phenotype Level 4 2024
Set type: genes associated with a phenotype
Resource: http://www.informatics.jax.org/

Genes (10):
Mettl14, Mib1, Igf2bp1, Id4, Wdr62, Wdfy3, Srrm4, Ptbp2, Psen1, Id2

Gene list: Premature Neuronal Precursor Differentiation MP:0003424
